fmn binding
Homo sapiens, Harmonizome dataset GO Molecular Function Annotations 2015

Interacting selectively and non-covalently with FMN, flavin mononucleotide, the coenzyme or the prosthetic group of various flavoprotein oxidoreductase enzymes. (Gene Ontology, GO_0010181)

Link: http://amigo.geneontology.org/amigo/term/GO:0010181
Set type: molecular function

Genes (15):
- HAO2 (hydroxyacid oxidase 2)
- TYW1 (tRNA-yW synthesizing protein 1 homolog)
- PNPO (pyridoxamine 5'-phosphate oxidase)
- NOS1 (nitric oxide synthase 1)
- NOS2 (nitric oxide synthase 2)
- DHODH (dihydroorotate dehydrogenase (quinone))
- POR (cytochrome p450 oxidoreductase)
- HAO1 (hydroxyacid oxidase 1)
- TYW1B (tRNA-yW synthesizing protein 1 homolog B)
- CREG1 (cellular repressor of E1A stimulated genes 1)
- MTRR (5-methyltetrahydrofolate-homocysteine methyltransferase reductase)
- NOS3 (nitric oxide synthase 3)
- NDOR1 (NADPH dependent diflavin oxidoreductase 1)
- CREG2 (cellular repressor of E1A stimulated genes 2)
- NDUFV1 (NADH:ubiquinone oxidoreductase core subunit V1)
